Organism: Homo sapiens
Source: Harmonizome dataset HMDB Metabolites of Enzymes
Set type: metabolite
Association: protein-metabolite associations by manual literature curation
Measurement: association by literature curation

Genes (108):
- PRKCD (protein kinase C delta)
- SGMS1 (sphingomyelin synthase 1)
- PRKCB (protein kinase C beta)
- PNLIPRP3 (pancreatic lipase related protein 3)
- CEL (carboxyl ester lipase)
- DGKA (diacylglycerol kinase alpha)
- PRKCQ (protein kinase C theta)
- LIPE (lipase E, hormone sensitive type)
- AKAP13 (A-kinase anchoring protein 13)
- TRPC3 (transient receptor potential cation channel subfamily C member 3)
- PRKCG (protein kinase C gamma)
- PNLIPRP2 (pancreatic lipase related protein 2 (gene/pseudogene))
- PNPLA2 (patatin like domain 2, triacylglycerol lipase)
- KSR2 (kinase suppressor of ras 2)
- LPL (lipoprotein lipase)
- CDC42BPG (CDC42 binding protein kinase gamma)
- DGAT2 (diacylglycerol O-acyltransferase 2)
- ARHGEF28 (Rho guanine nucleotide exchange factor 28)
- TRPC6 (transient receptor potential cation channel subfamily C member 6)
- BRAF (B-Raf proto-oncogene, serine/threonine kinase)
- MOGAT1 (monoacylglycerol O-acyltransferase 1)
- PRKCA (protein kinase C alpha)
- CDC42BPB (CDC42 binding protein kinase beta)
- CDS1 (CDP-diacylglycerol synthase 1)
- PLPP3 (phospholipid phosphatase 3)
- LIPG (lipase G, endothelial type)
- CIT (citron rho-interacting serine/threonine kinase)
- PLCB3 (phospholipase C beta 3)
- PLCE1 (phospholipase C epsilon 1)
- MYO9B (myosin IXB)
- PNLIP (pancreatic lipase)
- TNS2 (tensin 2)
- STAC3 (SH3 and cysteine rich domain 3)
- CDS2 (CDP-diacylglycerol synthase 2)
- PRKD3 (protein kinase D3)
- ARHGEF2 (Rho/Rac guanine nucleotide exchange factor 2)
- PRKCE (protein kinase C epsilon)
- PLCD3 (phospholipase C delta 3)
- DGKK (diacylglycerol kinase kappa)
- PLCZ1 (phospholipase C zeta 1)
- PGS1 (phosphatidylglycerophosphate synthase 1)
- UNC13B (unc-13 homolog B)
- PNLIPRP1 (pancreatic lipase related protein 1)
- PRKCH (protein kinase C eta)
- PLCD4 (phospholipase C delta 4)
- PLPP1 (phospholipid phosphatase 1)
- PCYT1A (phosphate cytidylyltransferase 1A, choline)
- RASSF1 (Ras association domain family member 1)
- PLCG2 (phospholipase C gamma 2)
- AWAT2 (acyl-CoA wax alcohol acyltransferase 2)
- PLCB2 (phospholipase C beta 2)
- PRKD1 (protein kinase D1)
- SGMS2 (sphingomyelin synthase 2)
- DGKH (diacylglycerol kinase eta)
- DGKE (diacylglycerol kinase epsilon)
- MOGAT2 (monoacylglycerol O-acyltransferase 2)
- PRKD2 (protein kinase D2)
- PLCG1 (phospholipase C gamma 1)
- PITPNM1 (phosphatidylinositol transfer protein membrane associated 1)
- PLEKHM3 (pleckstrin homology domain containing M3)
- PNPLA4 (patatin like domain 4, phospholipase and triacylglycerol lipase)
- CDC42BPA (CDC42 binding protein kinase alpha)
- ARHGAP45 (Rho GTPase activating protein 45)
- DGKG (diacylglycerol kinase gamma)
- PLCD1 (phospholipase C delta 1)
- AGK (acylglycerol kinase)
- PLPP2 (phospholipid phosphatase 2)
- RASGRP2 (RAS guanyl releasing protein 2)
- SLC27A1 (solute carrier family 27 member 1)
- ARHGAP29 (Rho GTPase activating protein 29)
- DGKQ (diacylglycerol kinase theta)
- PLCB1 (phospholipase C beta 1)
- GMIP (GEM interacting protein)
- RASGRP4 (RAS guanyl releasing protein 4)
- PLCH1 (phospholipase C eta 1)
- DAGLB (diacylglycerol lipase beta)
- DGAT2L6 (diacylglycerol O-acyltransferase 2 like 6)
- UNC13A (unc-13 homolog A)
- RAPGEF2 (Rap guanine nucleotide exchange factor 2)
- DGAT1 (diacylglycerol O-acyltransferase 1)
- AWAT1 (acyl-CoA wax alcohol acyltransferase 1)
- DAGLA (diacylglycerol lipase alpha)
- PLCB4 (phospholipase C beta 4)
- PRKCZ (protein kinase C zeta)
- MOGAT3 (monoacylglycerol O-acyltransferase 3)
- LIPF (lipase F, gastric type)
- DEF8 (differentially expressed in FDCP 8 homolog)
- LIPC (lipase C, hepatic type)
- PLEKHM1 (pleckstrin homology and RUN domain containing M1)
- ARAF (A-Raf proto-oncogene, serine/threonine kinase)
- DGKD (diacylglycerol kinase delta)
- DGKI (diacylglycerol kinase iota)
- DGKB (diacylglycerol kinase beta)
- TRPC7 (transient receptor potential cation channel subfamily C member 7)
- CHPT1 (choline phosphotransferase 1)
- VAV2 (vav guanine nucleotide exchange factor 2)
- VAV3 (vav guanine nucleotide exchange factor 3)
- PRKCI (protein kinase C iota)
- RAF1 (Raf-1 proto-oncogene, serine/threonine kinase)
- ROCK1 (Rho associated coiled-coil containing protein kinase 1)
- RASGRP1 (RAS guanyl releasing protein 1)
- ROCK2 (Rho associated coiled-coil containing protein kinase 2)
- KSR1 (kinase suppressor of ras 1)
- PNPLA3 (patatin like domain 3, 1-acylglycerol-3-phosphate O-acyltransferase)
- UNC13C (unc-13 homolog C)
- PLCH2 (phospholipase C eta 2)
- GAL3ST1 (galactose-3-O-sulfotransferase 1)
- CDIPT (CDP-diacylglycerol--inositol 3-phosphatidyltransferase)

Set: DG(24:1n9/0:0/20:2n6)
Link: http://www.hmdb.ca/metabolites/HMDB56270
